Organism: Homo sapiens
Source: Harmonizome dataset GeneSigDB Published Gene Signatures
Set type: PubMedID
Association: gene-PubMedID associations by PubMedID of publication reporting gene signature
Measurement: association by data aggregation

Genes (194):
AARS1, ABCD3, ABCE1, ABR, ACTN1, ACVR1B, ADGRG1, AHCYL1, AHSA1, AKR1C2, ANXA1, AP3S1, ARF4, ARHGEF18, ARID5B, ARIH1, ATG12, ATP1A1, ATP5ME, ATXN10, B2M, BBLN, BET1, BTN3A1, CAPG,
CASP4, CBLB, CCDC6, CCT6A, CD44, CDH1, CFB, CFLAR, CFTR, CHD1, CHIT1, CHUK, CNOT1, COASY, COL16A1, COL17A1, COL1A2, COL3A1, COL5A2, COL6A3, CSNK1D, CTSA, CUL1, CUL4B, CYB5B,
CYP2A13, DDB1, DDR1, DDX27, DHX15, DNAJC7, DRG1, DSG2, DUSP3, ENSA, FCGRT, FLNA, FTH1, FXYD3, GAS6, GLUD1, GNAI2, GOLGA4, GPX2, GRB10, GSE1, GSK3B, GSTP1, H3-3A, HADH,
HARS2, HBB, HIPK1, HMGN4, HMGXB4, HRH1, HSPD1, HSPE1, IDH3G, IMPA2, ITGA1, ITGAV, ITGB1, IVNS1ABP, KBTBD2, KDR, KHSRP, KLF10, KRT20, LAGE3, LAMP1, LGALS1, LGALS3, LUM, LYN,
LYRM1, MANF, MAP4, MGRN1, MICB, MNT, MPST, MRFAP1L1, NDUFB5, NDUFS6, NELFA, NFKB1, NID2, NOP2, NUDC, PCK1, PCOLCE, PDHB, PDXDC1, PFN2, PHLDB1, PIK3R3, PIP5K1B, PLPBP, POLR2K,
POP5, POU2AF1, PPID, PPP1R12A, PPP2CA, PPP2R5A, PPP2R5C, PRKAG1, PRKCD, PRKCI, PRKY, PROM1, PSMA6, PSMB5, PSMB6, PSPH, PYGB, RAP1A, RBL2, RCN2, REG1B, RERE, RHOBTB3, RPL13, RPL38,
RPP38, RPS13, RPS27, RRM1, RSRP1, RTN4, SARS1, SCARB1, SEC23A, SEL1L3, SIM2, SLC25A10, SLC35A3, SLC35D1, SLC75A1, SNX2, SON, SPR, SREK1, SRP54, SUMO4, SURF1, TBCC, TCF25, TERF2IP,
THBS2, TMEM115, TMEM147, TMEM63A, TNRC6B, TPR, TRAM1, TRIM33, TUBB2A, TYRO3, UBE4B, USP4, VAMP7, WASHC2C, WDR1, WSB1, XRCC5, ZNF117, ZNF43

Gene list: 16585155-TableS1
Study: PMID:16585155
Link: http://genesigdb.org/genesigdb/signaturedetail.jsp?signatureId=16585155-TableS1
